# response to peptide

Organism: Gallus gallus
Source: Gene Ontology annotations
Aspect: biological process
Further genes annotated only to more specific terms: 323
Evidence codes: IEA electronic annotation

Any process that results in a change in state or activity of a cell or an organism (in terms of movement, secretion, enzyme production, gene expression, etc.) as a result of a peptide stimulus.

Genes annotated directly (1):
- FBN1 (fibrillin 1): involved in, IEA

Identifier: GO:1901652
Parent terms: is a response to chemical
Child terms with annotated genes: response to cytokine (323); cellular response to peptide (1)
